Compound: MPDC
Species: Homo sapiens
Database: Probes & Drugs

Targets (6):
- CYP1A2 (cytochrome P450 family 1 subfamily A member 2): biochemical pActivity 4.5
- SMN1 (survival of motor neuron 1, telomeric): biochemical pActivity 5.85
- CYP2C19 (cytochrome P450 family 2 subfamily C member 19): biochemical pActivity 4.5
- ALDH1A1 (aldehyde dehydrogenase 1 family member A1): biochemical pActivity 5.4
- SLC1A2 (solute carrier family 1 member 2): cellular pActivity 5.8
- FFP: biochemical pActivity 4.3
